Disease: keratosis follicularis spinulosa decalvans
Species: Danio rerio
Database: Alliance of Genome Resources disease annotations
Description: A keratosis pilaris atrophicans that is characterized by scarring alopecia of the scalp, eyebrows, and axillae, sometimes associated with photophobia and keratoderma.
Identifier: DOID:0080753
Parent terms: is a keratosis pilaris atrophicans; is a keratosis follicularis
Child terms with annotated genes: X-linked keratosis follicularis spinulosa decalvans (1)
Evidence codes: IEA electronic annotation

Associated genes (1):
- gnpnat1 (glucosamine-phosphate N-acetyltransferase 1): implicated via orthology, IEA based on GNA1 (Sce)

Further genes annotated to more specific terms (1):
- mbtps2 (membrane-bound transcription factor peptidase, site 2)
